Pathway: ADP-ribosylation pathway, mono and poly-ribosylation
Species: Rattus norvegicus
Database: Rat Genome Database Pathway Ontology annotations
Description: Mono- and poly-ADP-ribosylation of proteins is carried out by members of the PARP family. Proteins with particular domains or modules are involved in the recognition of modified proteins while others reverse the modification. Protein ADP-ribosylation plays important roles in DNA damage repair, cell-cycle, transcription and cell death pathways.
Identifier: PW:0002582
Parent terms: is a nicotinamide adenine nucleotide utilization pathway
Evidence codes: ISO sequence orthology

Genes annotated directly (23):
- Parp6 (poly (ADP-ribose) polymerase family, member 6): ISO PMID:26091342
- Parp16 (poly (ADP-ribose) polymerase family, member 16): ISO PMID:26091342
- Parp4 (poly (ADP-ribose) polymerase family, member 4): ISO PMID:26091342
- Oard1 (O-acyl-ADP-ribose deacylase 1): ISO PMID:26091342
- Tiparp (TCDD-inducible poly(ADP-ribose) polymerase): ISO PMID:26091342
- Parp2 (poly (ADP-ribose) polymerase 2): ISO PMID:26091342
- Tnks2 (tankyrase 2): ISO PMID:26091342
- Parp8 (poly (ADP-ribose) polymerase family, member 8): ISO PMID:26091342
- Parp3 (poly (ADP-ribose) polymerase family, member 3): ISO PMID:26091342
- Parp1 (poly (ADP-ribose) polymerase 1): ISO PMID:26091342
- Parg (poly (ADP-ribose) glycohydrolase): ISO PMID:26091342
- Chfr (checkpoint with forkhead and ring finger domains): ISO PMID:26091342
- Parp14 (poly (ADP-ribose) polymerase family, member 14): ISO PMID:26091342
- Parp11 (poly (ADP-ribose) polymerase family, member 11): ISO PMID:26091342
- Zc3hav1 (zinc finger CCCH-type containing, antiviral 1): ISO PMID:26091342
- Tnks (tankyrase): ISO PMID:26091342
- Rnf146 (ring finger protein 146): ISO PMID:26091342
- Parp10 (poly (ADP-ribose) polymerase family, member 10): ISO PMID:26091342
- Aplf (aprataxin and PNKP like factor): ISO PMID:26091342
- Macrod2 (mono-ADP ribosylhydrolase 2): ISO PMID:26091342
- Parp9 (poly (ADP-ribose) polymerase family, member 9): ISO PMID:26091342
- Macrod1 (mono-ADP ribosylhydrolase 1): ISO PMID:26091342
- Parp12 (poly (ADP-ribose) polymerase family, member 12): ISO PMID:26091342
